# skeletal muscle cell proliferation

Organism: Mus musculus
Source: Gene Ontology annotations
Aspect: biological process
Evidence codes: IEA electronic annotation

The multiplication or reproduction of skeletal muscle cells, resulting in the expansion of a cell population.

Genes annotated directly (2):
- Fos (Fos proto-oncogene, AP-1 transcription factor subunit): involved in, IEA
- Myb (Myb proto-oncogene, transcription factor): involved in, IEA

Further genes annotated to more specific terms (7):
- Dsn1 (DSN1 homolog, MIS12 kinetochore complex component)
- Kpna1 (karyopherin subunit alpha 1)
- Megf10 (multiple EGF-like-domains 10)
- Ndc80 (NDC80 kinetochore complex component)
- Rtl1 (retrotransposon Gaglike 1)
- Snhg15 (small nucleolar RNA host gene 15)
- Sugt1 (SGT1, suppressor of G2 allele of SKP1 (S. cerevisiae))

Identifier: GO:0014856
Parent terms: is a striated muscle cell proliferation
Child terms with annotated genes: skeletal muscle satellite cell proliferation (7)
